Relations of Homo sapiens OSTM1 in curated interaction databases, through Pathway Commons

OSTM1 interacts with ABHD11 (BioGRID) [PMID 33961781]; ACAD10 (BioGRID) [PMID 33961781]; ACTA2 (BioGRID) [PMID 33961781]; AGPAT5 (BioGRID) [PMID 33961781]; APEX1 (BIND) [PMID 15674341]; ARFGEF1 (BioGRID) [PMID 33961781]; ASAH1 (BioGRID) [PMID 33961781]; ATF2 (BIND) [PMID 15546613]; ATP6AP2 (IntAct/BioGRID) [PMID 26496610]; ATR (BioGRID) [PMID 33961781]; BIRC2 (BioGRID) [PMID 33961781]; BIRC7 (IntAct/BioGRID) [PMID 26186194, 28514442, 33961781]; CFTR (IntAct) [PMID 35156780]; CLCN7 (IntAct/BioGRID/HPRD) [PMID 16525474, 32749217, 32851177, 33961781, 35271311]; CTNNB1 (BIND) [PMID 15735679]; CXCR4 (BioGRID) [PMID 33961781]; DDX19B (BioGRID) [PMID 33961781]; DDX5 (BIND) [PMID 15660129]; DECR2 (BioGRID) [PMID 33961781]; E2F1 (BIND) [PMID 11799066, 11799067]; E2F4 (BIND) [PMID 11799066, 11799067, 15525513, 15782160]; ELAVL1 (BioGRID) [PMID 19322201]; EP300 (BIND) [PMID 11314031]; EXOSC2 (BioGRID) [PMID 32188736]; EXOSC3 (BioGRID) [PMID 32188736].
OSTM1 interacts with EXOSC4 (BioGRID) [PMID 32188736]; EXOSC5 (BioGRID) [PMID 32188736]; FAM118B (BioGRID) [PMID 33961781]; FAM177A1 (IntAct/BioGRID) [PMID 26186194, 28514442]; FASTKD3 (BioGRID) [PMID 33961781]; FBXO2 (BioGRID) [PMID 33961781]; FLVCR1 (BioGRID) [PMID 33961781]; GPSM1 (BioGRID) [PMID 12826607]; GUF1 (BioGRID) [PMID 33961781]; H4C1 (BIND) [PMID 15688035]; H4C11 (BIND) [PMID 15688035]; H4C12 (BIND) [PMID 15688035]; H4C13 (BIND) [PMID 15688035]; H4C14 (BIND) [PMID 15688035]; H4C15 (BIND) [PMID 15688035]; H4C16 (BIND) [PMID 15688035]; H4C2 (BIND) [PMID 15688035]; H4C3 (BIND) [PMID 15688035]; H4C4 (BIND) [PMID 15688035]; H4C5 (BIND) [PMID 15688035]; H4C6 (BIND) [PMID 15688035]; H4C8 (BIND) [PMID 15688035]; H4C9 (BIND) [PMID 15688035]; HARS2 (BioGRID) [PMID 33961781]; HDAC1 (BIND) [PMID 15674334].
OSTM1 interacts with HTT (BioGRID) [PMID 33961781]; IFITM1 (BioGRID) [PMID 34709727]; IFITM3 (BioGRID) [PMID 34709727]; ILVBL (BioGRID) [PMID 33961781]; INTS1 (BioGRID) [PMID 33961781]; JAK1 (BioGRID) [PMID 33961781]; JUN (BIND) [PMID 15546613]; KDM5A (BIND) [PMID 15949438]; LAMP2 (BioGRID) [PMID 34079125]; LGALS3 (IntAct/BioGRID) [PMID 26186194, 28514442, 33961781]; LGALS8 (IntAct/BioGRID) [PMID 26186194, 28514442, 33961781]; LGALS9 (IntAct/BioGRID) [PMID 26186194, 28514442, 33961781]; LIG4 (BioGRID) [PMID 22990118]; MED1 (BIND) [PMID 15989967]; MED21 (BIND) [PMID 15989967]; METTL17 (BioGRID) [PMID 32877691]; MITF (BIND) [PMID 15716956]; MYC (BIND) [PMID 15856024]; NLRX1 (BioGRID) [PMID 33961781]; NSUN3 (BioGRID) [PMID 33961781]; PAX3 (BIND) [PMID 15688035]; PDXDC2P (BioGRID) [PMID 33961781]; PEX1 (BioGRID) [PMID 33961781]; PEX6 (BioGRID) [PMID 33961781]; POLR2A (BIND) [PMID 15899964].
OSTM1 interacts with POLRMT (BIND) [PMID 16079853]; PPTC7 (BioGRID) [PMID 33961781]; RB1 (BIND) [PMID 15716956, 15949438]; RBL2 (BIND) [PMID 15525513, 15949438]; RGS17 (BioGRID/HPRD) [PMID 12826607]; RGS19 (BioGRID/HPRD) [PMID 12826607]; RGS20 (BioGRID/HPRD) [PMID 12826607]; RHOBTB1 (BIND) [PMID 15949438]; RIGI (BioGRID) [PMID 32513696]; RNF213 (BioGRID) [PMID 33961781]; RTCA (BioGRID) [PMID 33961781]; RTEL1 (BioGRID) [PMID 33961781]; SCGB1D1 (IntAct/BioGRID) [PMID 28514442]; SFXN3 (BioGRID) [PMID 33961781]; SLC25A23 (BioGRID) [PMID 33961781]; SLC25A30 (BioGRID) [PMID 33961781]; SLC25A4 (BioGRID) [PMID 33961781]; SLC25A5 (BioGRID) [PMID 33961781]; SLC25A6 (BioGRID) [PMID 33961781]; SMARCA4 (BIND) [PMID 15780937]; SP1 (BIND) [PMID 11314031, 15674334]; SP3 (BIND) [PMID 11314031]; STK39 (BioGRID) [PMID 33961781]; TAF1 (BIND) [PMID 15899964]; TAF4B (BIND) [PMID 15601843].
OSTM1 interacts with TAFAZZIN (BioGRID) [PMID 33961781]; TARBP1 (BioGRID) [PMID 33961781]; TBCD (BioGRID) [PMID 33961781]; TMTC4 (BioGRID) [PMID 33961781]; TP53 (BIND) [PMID 15660129, 15674334, 15856012, 15989967, 16009130]; TP63 (BIND) [PMID 15856012]; TP73 (BIND) [PMID 15856012, 15893728]; TRAF2 (BioGRID) [PMID 33961781]; TUBA1A (BioGRID) [PMID 33961781]; TUBA1C (BioGRID) [PMID 33961781]; TUBA4A (BioGRID) [PMID 33961781]; TUBB (BioGRID) [PMID 33961781]; TUBB2B (BioGRID) [PMID 33961781]; TUBB3 (BioGRID) [PMID 33961781]; TUBB4A (BioGRID) [PMID 33961781]; TUBB4B (BioGRID) [PMID 33961781]; TUBB6 (BioGRID) [PMID 33961781]; UFSP2 (BioGRID) [PMID 33961781]; XIAP (BioGRID) [PMID 33961781]; ZBTB17 (BIND) [PMID 15856024, 16142238]; ZWILCH (BioGRID) [PMID 33961781].
OSTM1 is in a complex with CLCN7 (IntAct) [PMID 14681455, 21527911, 32851177].